# [3-methyl-2-oxobutanoate dehydrogenase (acetyl-transferring)] kinase activity

Organism: Mus musculus
Source: Gene Ontology annotations
Aspect: molecular function
Evidence codes: IDA direct assay; IEA electronic annotation; IMP mutant phenotype; ISO sequence orthology; ISS sequence or structural similarity

Catalysis of the reaction: ATP + L-seryl-[3-methyl-2-oxobutanoate dehydrogenase] = ADP + H+ + O-phospho-L-seryl-[3-methyl-2-oxobutanoate dehydrogenase].

Genes annotated directly (1):
- Bckdk (branched chain ketoacid dehydrogenase kinase): enables, IMP (part of negative regulation of amino acid metabolic process; has input Bckdha; directly negatively regulates branched-chain 2-oxo acid dehydrogenase activity) PMID:16875466; IDA PMID:9611264; IEA; ISS; 1 more

Identifier: GO:0047323
Synonyms: [3-methyl-2-oxobutanoate dehydrogenase (lipoamide)] kinase activity
Parent terms: is a protein serine/threonine kinase activity
